Set: MP:0004399 abnormal cochlear outer hair cell morphology
Species: Mus musculus
Database: Enrichr library MGI Mammalian Phenotype 2017
Set type: genes associated with a phenotype

Genes (24):
- Alg10 (ALG10 alpha-1,2-glucosyltransferase)
- Fgfr3 (fibroblast growth factor receptor 3)
- Syne4 (spectrin repeat containing, nuclear envelope family member 4)
- Gata3 (GATA binding protein 3)
- Myo7a (myosin VIIA)
- Ror2 (receptor tyrosine kinase-like orphan receptor 2)
- Thra (thyroid hormone receptor alpha)
- Usp53 (ubiquitin specific peptidase 53)
- Pou1f1 (POU domain, class 1, transcription factor 1)
- Igf1r (insulin-like growth factor I receptor)
- Whrn (whirlin)
- Mks1 (MKS transition zone complex subunit 1)
- Pou4f3 (POU domain, class 4, transcription factor 3)
- Hoxb2 (homeobox B2)
- Ush1c (USH1 protein network component harmonin)
- Gfi1 (growth factor independent 1 transcription repressor)
- Jag2 (jagged 2)
- Sec24b (SEC24 homolog B, COPII coat complex component)
- Sun1 (Sad1 and UNC84 domain containing 1)
- Pcdh15 (protocadherin 15)
- Myo15a (myosin XVA)
- Vangl2 (VANGL planar cell polarity 2)
- Cdh23 (cadherin related 23 (otocadherin))
- Slc26a5 (solute carrier family 26, member 5)
